GO term: UTP binding
Species: Escherichia coli K-12
Database: Gene Ontology annotations
Description: Binding to UTP, uridine 5'-triphosphate.
Identifier: GO:0002134
Parent terms: is a pyrimidine ribonucleotide binding; is a anion binding
Aspect: molecular function
Evidence codes: IDA direct assay

Complexes and other annotated entities (1):
- Aspartate carbamoyltransferase complex: enables, IDA PMID:22906065
